Organism: Pseudomonas aeruginosa PAO1
Source: Gene Ontology annotations
Aspect: molecular function
Evidence codes: IBA biological aspect of ancestor; IEA electronic annotation; IMP mutant phenotype

Genes annotated directly (11):
- PA1057 (monovalent cation/H+ antiporter subunit E): enables, IMP PMID:16030218; IBA
- PA1056 (monovalent cation/H+ antiporter subunit D): enables, IMP PMID:16030218; IBA
- PA1055 (monovalent cation/H+ antiporter subunit C): enables, IMP PMID:16030218; IBA
- nhaB (Na(+)/H(+) antiporter NhaB): enables, IEA; IBA
- PA4136 (major facilitator superfamily transporter): enables, IBA
- PA3573 (major facilitator superfamily transporter): enables, IBA
- PA1058 (monovalent cation/H+ antiporter subunit F): enables, IMP PMID:16030218; IBA
- PA3660: enables, IEA; IBA
- PA1059 (monovalent cation/H+ antiporter subunit G): enables, IMP PMID:16030218; IBA
- PA1054 (monovalent cation/H+ antiporter subunit A): enables, IMP PMID:16030218; IBA
- nhaP (Na+/H+ antiporter NhaP): enables, IEA; IBA

GO term: sodium:proton antiporter activity
Enables the transfer of a solute or solutes from one side of a membrane to the other according to the reaction: Na+(out) + H+(in) = Na+(in) + H+(out).
Identifier: GO:0015385
Synonyms: sodium/hydrogen antiporter activity; sodium:hydrogen antiporter activity; sodium:hydrogen exchange activity; sodium:hydrogen exchanger
Parent terms: is a sodium ion transmembrane transporter activity; is a metal cation:proton antiporter activity
